Prolylcarboxypeptidase (PRCP)
Therapeutic Target Database, patented-recorded target

Gene: PRCP
Synonyms: Proline carboxypeptidase; PCP; Lysosomal carboxypeptidase C; Lysosomal Pro-X carboxypeptidase; Angiotensinase C
Class: Peptidase
EC number: EC 3.4.16.2
Function: Cleaves C-terminal amino acids linked to proline in peptides such as angiotensin II, III and des-Arg9-bradykinin. This cleavage occurs at acidic pH, but enzymatic activity is retained with some substrates at neutral pH.

Drugs by highest clinical status
Patented: Cyclopentane carboxamide derivative 2 (inhibitor); Piperidinyl pyrazole derivative 4 (inhibitor); Pyrrolidine carboxamide derivative 2 (inhibitor); Piperidinyl pyrazole derivative 1 (inhibitor); Benzodihydroisofuran derivative 1 (inhibitor); Cyclohexane carboxamide derivative 2 (inhibitor); Benzodihydroisofuran derivative 3 (inhibitor); Benzodihydroisofuran derivative 4 (inhibitor); Piperidinyl triazole derivative 4 (inhibitor); Piperidinyl triazole derivative 5 (inhibitor); Proline amide derivative 1 (inhibitor); Cyclohexane carboxamide derivative 1 (inhibitor); Piperidinyl pyrazole derivative 2 (inhibitor); Piperidinyl triazole derivative 1 (inhibitor); Imidazole derivative 8 (inhibitor); Cyclopentane carboxamide derivative 1 (inhibitor); Benzodihydroisofuran derivative 2 (inhibitor); Piperidinyl triazole derivative 3 (inhibitor); Cyclohexane carboxamide derivative 3 (inhibitor); Piperidinyl pyrazole derivative 3 (inhibitor); Piperidinyl triazole derivative 2 (inhibitor); Piperidinyl triazole derivative 6 (inhibitor); Imidazole derivative 9 (inhibitor)
Investigative: PMID24157366C35 (inhibitor)
